Set: Hyperactive behavior
Species: Homo sapiens
Database: Enrichr library DisGeNET
Set type: genes associated with a disease
Resource: https://www.disgenet.org

Genes (707):
IRS1, LPAR2, GRAP2, LTBR, APC2, SHANK3, MAP2K1, E2F1, DBA2, ELANE, TPT1, KIRREL2, STAT1, NRXN1, PDLIM7, LMNA, NGF, RYR2, CEND1, CD70, CASP1, BCL2, FABP3, AP2S1, MYD88,
GRIN1, PRRT2, TSHR, WNK1, CALM2, GDNF, VPS4A, CUX1, FBXW4, BSCL2, DNMT3B, TAF6, CD44, PEDS1-UBE2V1, SHROOM4, PDCD10, PCNA, IFNA13, RAB35, ABL1, POLDIP2, KRT20, H4C5, RAB7A, DOCK8,
TRAF3, IL22, PRKAR1A, APOBEC3G, SRF, BGLAP, SLC1A4, MT-CO2, VASP, TNFRSF4, PHC1, PTCH2, BDNF, PGPEP1, ETV5, NF2, ZYG11A, GLS, SNCG, RUNX2, ABCB1, IGF2, CCL2, PDGFA, SBNO2,
BRCA2, IS1, FLCN, LPA, NR4A2, CTLA4, SKIL, NPSR1, FOXO3, ACHE, NPM1, DNM1, IGF1, STON1, MED23, MANBA, USO1, ESCO1, ADAMTS13, ISG20, VPS13A, PARP1, PEDS1, CYP1B1, DHDDS,
EP300, CNDP2, BICC1, DNM2, ZNF569, GRM5, SELP, NR3C1, EZH2, SART3, COMT, PCP2, FAS, GSTP1, ATR, GH1, TTI2, CD36, NR0B1, ZNF629, CYBB, FOS, MBL2, NPY, UBE2V1,
MET, BRD2, UBE3A, SEPTIN1, IL5, PAGR1, RAD51B, NMU, CFH, SLC6A8, F9, ABCG2, TRAF3IP2, CYP20A1, GCG, NFKB1, H4C13, PTPN11, ERBB2, EEF2K, RBM45, OPRK1, CD40, SPR, LPL,
IL10, ADCY1, ST11, EPHB2, CALM1, JAK3, KCNJ5, BEX2, IL18, DISC1, YME1L1, CARD11, HTR1B, TIPARP, SATB2, MAOA, ARF6, RASA1, CUL4B, DUSP1, HAVCR1, SQSTM1, NAGLU, PTCH1, PDYN,
ADRB2, KRAS, HSPB1, CASR, NEXMIF, FCER2, FSHR, H4C15, CDH1, INPP5E, RAI1, ADRA2A, ZAP70, TG, DRD1, NCOR1, PKD1, LRP6, PNKP, SLC6A3, DRD2, SMOC2, PRL, P3H2, IL3,
SCN1A, NTRK2, YAP1, IL2, TCF3, RAB7B, NRAS, NFIC, IDH1, PRKAB1, IL11, PNPLA6, VWF, ORAI1, SST, MUC1, FLNA, NUFIP2, CBS, FABP7, CTRL, COPA, DUOX2, MATK, DUSP5,
IL6ST, CARS1, NTS, CREBBP, EGFR, NF1, RERE, PER1, MGAT5, DRD3, STIM1, CA3, CALM3, GABRB3, GRK5, CASP8, ZNF763, COMMD3-BMI1, PANK2, STON1-GTF2A1L, NUP98, RAC1, ATXN2, KMT2A, OXTR,
CALCA, MAPK14, KCNK2, HGSNAT, GJA1, SNRPN, TOR1A, PKN1, PIGY, RPS6KA3, PRODH, ELFN1, LRPPRC, TUBA1A, PHEX, TSC1, P2RX7, H4C8, ANO5, ALK, HTR6, CDKN2A, CD72, AADAC, CFTR,
H4C11, SOD1, RELA, ADCY5, ILK, AKR1B1, DECR1, RAB8A, MED12, HIVEP2, AHR, SYT1, PRF1, ACP1, IKBKG, BCHE, PRSS8, HTR2A, PRKAA1, FASN, MAPK10, FEV, CSF2, AHSA1, SERPINE1,
TP53, FCGR2B, AFF2, PGAP3, NFIB, EPCAM, AKT2, DMD, CA14, FCGR2C, IL27, PAK3, APP, ERVK-6, GNPDA2, PTK2B, FKTN, STAT3, PPM1D, MYDGF, BBC3, BECN1, SGSH, CD24, AKR1D1,
RREB1, SLC6A2, BLM, DPYD, HMGA1, EIF4E, CSF3, IL1B, SPINK5, COCH, NUDT3, GABRA2, CDK8, CDH13, PTGS2, ATM, PNKD, AICDA, DES, BMP1, ARG1, H4C12, NPHP3, TNFRSF11A, SLC22A3,
SLC9A6, ZBP1, FADS2, NOS1, ASRGL1, MBD2, PTCHD1, HRAS, OPHN1, ESR1, CCR7, VIM, CCBE1, MYC, IL17D, PRKAA2, PIK3CB, CRYAB, TSPAN31, GLDC, FMR1, LCK, MIR30A, SUMO1, SLC6A4,
CNTNAP2, CHI3L1, CADM2, IGHE, PDE10A, PPARA, LEP, DNMT1, RETN, TACR1, MAPK3, TRPV1, SMR3B, P2RY1, NANS, CRH, SLCO6A1, SMAD4, NFE2L2, ZNF253, REM1, WWOX, TNIK, TRBV20OR9-2, SIN3A,
ANK3, PDE4D, NT5C2, FOXP3, NFIA, TNFSF4, MAPK9, RAC3, TAC1, TRH, EGLN3, OSBPL10, ADORA2A, MCL1, THPO, PAK1, CC2D1A, IFNG, IGF1R, PRDM1, PTPA, CDK2, PTP4A3, CXCL12, DLL4,
TSC2, UCHL1, GNS, DEFB4B, LMO3, TBX22, CDX2, MAP2K7, RPS6KA1, H4C14, VEGFA, FABP4, DKK1, MAP2K5, PIK3CG, GABBR1, EHMT2, MPZ, IL13, MIR383, H4C6, TNFRSF13B, NOS2, GCH1, TGFB1,
ERBB4, APOBEC3H, COL11A2, DHCR7, JAK2, MS4A1, MVK, AGTR1, GREM1, CYP2C19, PLTP, GRM7, TNF, LRRK2, RGS6, GCK, NFIX, GALNS, GRIA1, GJB2, FOXP1, BCR, MID2, DBH, ADCY8,
IL17A, UCP1, CCK, AR, BMI1, NTRK1, HTR1A, LOC102724560, TP63, SLC9A9, GNE, MLLT11, H4C4, ETV6, MAP6, FGFR3, PLA2G6, HTT, GAST, HTR2C, AASS, CD6, GRM1, LINC01194, MIR126,
TEK, CETP, TARDBP, CHD2, APRT, MAPT, GRIA2, ATRX, SMAD7, SLC2A4, TSPAN32, NFATC2, GRB2, MAPK1, PRKD1, TH, MEF2C, MUC5AC, EZR, BLVRA, CXCL8, BUB1B, SHOC2, CAV1, HIF1A,
NPS, BRAF, GSTK1, BRCA1, GPER1, PQBP1, RAD51, APOE, TAAR1, OGA, HLA-C, PON1, PGM3, AMT, IL1RAPL1, PML, INSL3, ACY1, CDKN3, AKT1, ERBB3, PAX2, MECOM, EPHA3, SAI1,
H4C3, STAT5B, H4C2, FEZ1, PIK3CA, USP8, HERC2, GABPA, TNFSF13B, UNG, RFX1, DNM1L, ADNP, NBN, UQCC2, SMAD2, MMP9, ERVW-1, SOCS1, FLOT2, SERPINC1, IQSEC2, NPPC, CLN3, MDM2,
SGSM3, APCDD1, MED1, EBP, FLT1, WDR62, DCK, PROM1, ALDH5A1, S100A4, GIT1, PRCP, FFAR4, CHEK2, TBC1D9, POMC, PTEN, CD19, DYRK1A, HLA-DRB1, IL4, FLNB, FGF2, RNF19A, CYP1A1,
MLPH, IRF1, SCN8A, RPS6KA2, HMOX1, STN1, S100B, CD27, ABCB6, CRHR1, MITF, H4C16, GP1BA, CHPT1, NOS3, GPNMB, HLF, CAV3, PTH, CORO1A, TGM2, SMUG1, OFCC1, OPRM1, VAV1,
DRD4, PBX1, CRK, SLC2A14, AZIN1, CAP1, BCL6, SGCG, MTHFR, RAB3A, ELP1, HTR3A, CPEB1, MTOR, RPS6KB1, NLRP3, PMP22, ADSL, HGF, DAPK1, ADARB1, CDK6, APOB, HK1, CD79B,
H4C1, MTG1, CDC42, MYO5A, PIK3CD, SCNN1A, PAX5, SLCO2A1, SMAD3, EEF1A2, CD40LG, ZNF436, ABCC8, AIMP2, MECP2, GCSH, PAH, IL6, TRAPPC11, PSAP, REN, NOTCH3, CCKBR, EGF, H1-4,
IGHA1, TRAPPC9, RRM2B, GPRC5B, RASSF1, OBSCN, CASC3, KDR, PDB1, RAF1, ELK1, PFN1, BRD4, SKI, ESPL1, MBD5, ELP3, NSDHL, OXT, CD28, DYSF, GRK2, RUNX1, SNAP25, C1QL1,
KIT, S100A1, AGER, CCNA2, MIR484, ASZ1, ACE
